3-demethylubiquinol 3-O-methyltransferase activity
Macaca mulatta, Gene Ontology annotations

Catalysis of the reaction: a 3-demethylubiquinol + S-adenosyl-L-methionine = a ubiquinol + S-adenosyl-L-homocysteine + H+.

Identifier: GO:0061542
Synonyms: 3-demethylubiquinol-n 3-O-methyltransferase activity
Parent terms: is a O-methyltransferase activity; is a S-adenosylmethionine-dependent methyltransferase activity
Aspect: molecular function
Evidence codes: IBA biological aspect of ancestor; IEA electronic annotation

Genes annotated directly (1):
- COQ3 (coenzyme Q3, methyltransferase): enables, IBA; IEA
